GO term: negative regulation of intracellular steroid hormone receptor signaling pathway
Species: Macaca mulatta
Database: Gene Ontology annotations
Description: Any process that stops, prevents, or reduces the frequency, rate or extent of the activity of any intracellular steroid hormone receptor signaling pathway.
Identifier: GO:0033144
Parent terms: is a regulation of intracellular steroid hormone receptor signaling pathway; is a negative regulation of intracellular signal transduction
Regulates: negatively regulates nuclear receptor-mediated steroid hormone signaling pathway
Child terms with annotated genes: negative regulation of intracellular estrogen receptor signaling pathway (9); negative regulation of androgen receptor signaling pathway (15); negative regulation of nuclear receptor-mediated glucocorticoid signaling pathway (5)
Aspect: biological process
Evidence codes: IEA electronic annotation; ISS sequence or structural similarity

Genes annotated directly (2):
- CALR (calreticulin): involved in, IEA
- NR0B1 (nuclear receptor subfamily 0 group B member 1): involved in, IEA; ISS

Further genes annotated to more specific terms (28):
- BRCA1 (BRCA1 DNA repair associated)
- CDK12 (cyclin dependent kinase 12)
- CLOCK (clock circadian regulator)
- CNOT1 (CCR4-NOT transcription complex subunit 1)
- CNOT2 (CCR4-NOT transcription complex subunit 2)
- CRY1 (cryptochrome circadian regulator 1)
- CRY2 (cryptochrome circadian regulator 2)
- DAB2 (DAB adaptor protein 2)
- FOXH1 (forkhead box H1)
- FOXP1 (forkhead box P1)
- HEYL (hes related family bHLH transcription factor with YRPW motif like)
- KANK2 (KN motif and ankyrin repeat domains 2)
- NCOR1 (nuclear receptor corepressor 1)
- NCOR2 (nuclear receptor corepressor 2)
- NODAL (nodal growth differentiation factor)
- PER1 (period circadian regulator 1)
- PHB1 (prohibitin 1)
- PIAS2 (protein inhibitor of activated STAT 2)
- SFRP1 (secreted frizzled related protein 1)
- SIRT1 (sirtuin 1)
- SMARCA4 (SWI/SNF related, matrix associated, actin dependent regulator of chromatin, subfamily a, member 4)
- STRN3 (striatin 3)
- TCF21 (transcription factor 21)
- TCF7L2 (transcription factor 7 like 2)
- TP63 (tumor protein p63)
- VPS18 (VPS18 core subunit of CORVET and HOPS complexes)
- ZBTB7A (zinc finger and BTB domain containing 7A)
- ZNF366 (zinc finger protein 366)
